# spectrin-associated cytoskeleton

Organism: Gallus gallus
Source: Gene Ontology annotations
Aspect: cellular component
Evidence codes: IEA electronic annotation

The part of the cytoskeleton composed of spectrin, protein 4.1 and ankyrin. Spectrin-associated cytoskeleton is associated with the plasma membrane.

Genes annotated directly: located in, IEA (4):
RHBG, ANK1, SPTB, DMTN

Further genes annotated to more specific terms (1):
- SPTBN2 (spectrin beta, non-erythrocytic 2)

Identifier: GO:0014731
Parent terms: is a cytoskeleton
Child terms with annotated genes: postsynaptic spectrin-associated cytoskeleton (1)
